GO term: negative regulation of dendrite extension
Species: Mus musculus
Database: Gene Ontology annotations
Description: Any process that stops, prevents or reduces the frequency, rate or extent of dendrite extension.
Identifier: GO:1903860
Synonyms: down regulation of dendrite extension; down-regulation of dendrite extension; downregulation of dendrite extension; up regulation of dendrite retraction; up-regulation of dendrite retraction
Parent terms: is a negative regulation of cell growth; is a negative regulation of developmental growth; is a regulation of dendrite extension
Regulates: negatively regulates dendrite extension
Aspect: biological process
Evidence codes: IEA electronic annotation; IMP mutant phenotype; ISO sequence orthology

Genes annotated directly (2):
- Rtn4 (reticulon 4): acts upstream of or within, IMP PMID:12718855
- Ostn (osteocrin): involved in, IEA; ISO

Genes annotated directly: involved in, ISO (6):
- Spag9 (sperm associated antigen 9)
- Mecp2 (methyl CpG binding protein 2)
- Atg7 (autophagy related 7)
- Atg16l1 (autophagy related 16 like 1)
- Pten (phosphatase and tensin homolog)
- Bcl11a (BCL11 transcription factor A)
